microRNA set: synapse (GO:0045202)
Species: Mus musculus
Database: miEAA, GO Annotations indirect mature

microRNAs (437):
mmu-let-7a-5p, mmu-let-7b-5p, mmu-let-7c-5p, mmu-let-7d-5p, mmu-let-7e-5p, mmu-let-7f-5p, mmu-let-7g-5p, mmu-let-7i-5p, mmu-miR-101a-3p, mmu-miR-101b-3p, mmu-miR-103-3p, mmu-miR-105, mmu-miR-107-3p, mmu-miR-10a-5p, mmu-miR-10b-5p, mmu-miR-1187, mmu-miR-1188-5p, mmu-miR-1192, mmu-miR-1193-5p, mmu-miR-1194, mmu-miR-1195, mmu-miR-1198-5p, mmu-miR-1199-5p, mmu-miR-122-5p, mmu-miR-1224-5p,
mmu-miR-124-3p, mmu-miR-124-5p, mmu-miR-125a-5p, mmu-miR-125b-2-3p, mmu-miR-125b-5p, mmu-miR-1264-3p, mmu-miR-126a-5p, mmu-miR-128-3p, mmu-miR-129-1-3p, mmu-miR-129-2-3p, mmu-miR-129-5p, mmu-miR-1298-5p, mmu-miR-1306-5p, mmu-miR-130a-3p, mmu-miR-130b-3p, mmu-miR-132-3p, mmu-miR-136-5p, mmu-miR-137-3p, mmu-miR-138-5p, mmu-miR-139-5p, mmu-miR-140-5p, mmu-miR-141-3p, mmu-miR-141-5p, mmu-miR-143-3p, mmu-miR-143-5p,
mmu-miR-144-3p, mmu-miR-145a-5p, mmu-miR-146a-5p, mmu-miR-146b-5p, mmu-miR-148a-3p, mmu-miR-148b-3p, mmu-miR-149-5p, mmu-miR-150-5p, mmu-miR-152-3p, mmu-miR-155-5p, mmu-miR-15a-5p, mmu-miR-16-5p, mmu-miR-17-5p, mmu-miR-181a-5p, mmu-miR-182-5p, mmu-miR-183-5p, mmu-miR-1839-5p, mmu-miR-184-3p, mmu-miR-1843b-5p, mmu-miR-185-5p, mmu-miR-186-5p, mmu-miR-188-3p, mmu-miR-188-5p, mmu-miR-1892, mmu-miR-1894-5p,
mmu-miR-1896, mmu-miR-1897-5p, mmu-miR-1903, mmu-miR-1906, mmu-miR-190a-5p, mmu-miR-1912-3p, mmu-miR-1927, mmu-miR-1930-5p, mmu-miR-1931, mmu-miR-194-5p, mmu-miR-1942, mmu-miR-1943-5p, mmu-miR-1946a, mmu-miR-1946b, mmu-miR-1953, mmu-miR-1954, mmu-miR-1955-3p, mmu-miR-1955-5p, mmu-miR-1958, mmu-miR-1960, mmu-miR-1961, mmu-miR-1964-5p, mmu-miR-1969, mmu-miR-196a-5p, mmu-miR-196b-5p,
mmu-miR-1971, mmu-miR-1981-5p, mmu-miR-199a-3p, mmu-miR-199a-5p, mmu-miR-199b-3p, mmu-miR-19a-3p, mmu-miR-19b-3p, mmu-miR-1a-3p, mmu-miR-1b-5p, mmu-miR-200a-3p, mmu-miR-200c-5p, mmu-miR-202-3p, mmu-miR-202-5p, mmu-miR-203-3p, mmu-miR-203-5p, mmu-miR-204-5p, mmu-miR-205-5p, mmu-miR-206-3p, mmu-miR-207, mmu-miR-210-3p, mmu-miR-211-5p, mmu-miR-212-5p, mmu-miR-2136, mmu-miR-214-3p, mmu-miR-216a-5p,
mmu-miR-216b-5p, mmu-miR-218-5p, mmu-miR-21a-3p, mmu-miR-21a-5p, mmu-miR-22-3p, mmu-miR-22-5p, mmu-miR-223-3p, mmu-miR-24-3p, mmu-miR-25-3p, mmu-miR-26a-5p, mmu-miR-27a-3p, mmu-miR-27b-3p, mmu-miR-290a-5p, mmu-miR-291a-3p, mmu-miR-291b-3p, mmu-miR-292a-5p, mmu-miR-294-3p, mmu-miR-295-3p, mmu-miR-297a-5p, mmu-miR-297b-3p, mmu-miR-297b-5p, mmu-miR-297c-3p, mmu-miR-297c-5p, mmu-miR-298-5p, mmu-miR-299a-3p,
mmu-miR-29a-3p, mmu-miR-29b-3p, mmu-miR-29c-3p, mmu-miR-301a-3p, mmu-miR-301b-3p, mmu-miR-302a-3p, mmu-miR-302b-3p, mmu-miR-302d-3p, mmu-miR-3057-3p, mmu-miR-3059-5p, mmu-miR-3061-3p, mmu-miR-3063-3p, mmu-miR-3064-5p, mmu-miR-3065-5p, mmu-miR-3067-5p, mmu-miR-3071-5p, mmu-miR-3072-3p, mmu-miR-3073a-3p, mmu-miR-3074-2-3p, mmu-miR-3074-5p, mmu-miR-3078-5p, mmu-miR-3079-5p, mmu-miR-3082-5p, mmu-miR-3085-3p, mmu-miR-3087-3p,
mmu-miR-3088-3p, mmu-miR-3089-5p, mmu-miR-3090-3p, mmu-miR-3092-3p, mmu-miR-3093-5p, mmu-miR-3095-5p, mmu-miR-3097-5p, mmu-miR-3098-5p, mmu-miR-3099-3p, mmu-miR-30a-5p, mmu-miR-30b-5p, mmu-miR-30c-5p, mmu-miR-30d-5p, mmu-miR-30e-5p, mmu-miR-31-5p, mmu-miR-3100-3p, mmu-miR-3100-5p, mmu-miR-3102-3p, mmu-miR-3102-5p, mmu-miR-3103-3p, mmu-miR-3106-5p, mmu-miR-3108-5p, mmu-miR-3110-5p, mmu-miR-3113-5p, mmu-miR-32-5p,
mmu-miR-320-3p, mmu-miR-323-5p, mmu-miR-324-3p, mmu-miR-325-3p, mmu-miR-326-3p, mmu-miR-327, mmu-miR-329-3p, mmu-miR-33-5p, mmu-miR-330-5p, mmu-miR-331-3p, mmu-miR-331-5p, mmu-miR-335-3p, mmu-miR-337-5p, mmu-miR-338-5p, mmu-miR-339-5p, mmu-miR-340-5p, mmu-miR-342-3p, mmu-miR-343, mmu-miR-344-3p, mmu-miR-344c-3p, mmu-miR-344d-3p, mmu-miR-344e-3p, mmu-miR-344f-5p, mmu-miR-344g-5p, mmu-miR-3470a,
mmu-miR-3470b, mmu-miR-3471, mmu-miR-3473a, mmu-miR-3473c, mmu-miR-3473d, mmu-miR-3475-3p, mmu-miR-34a-5p, mmu-miR-34b-3p, mmu-miR-34b-5p, mmu-miR-34c-5p, mmu-miR-351-5p, mmu-miR-3572-3p, mmu-miR-361-5p, mmu-miR-362-3p, mmu-miR-362-5p, mmu-miR-363-3p, mmu-miR-363-5p, mmu-miR-367-3p, mmu-miR-369-3p, mmu-miR-370-3p, mmu-miR-374b-5p, mmu-miR-374c-5p, mmu-miR-375-3p, mmu-miR-376c-3p, mmu-miR-377-3p,
mmu-miR-379-5p, mmu-miR-381-3p, mmu-miR-384-3p, mmu-miR-384-5p, mmu-miR-3961, mmu-miR-3966, mmu-miR-3970, mmu-miR-3971, mmu-miR-410-3p, mmu-miR-411-5p, mmu-miR-421-3p, mmu-miR-425-5p, mmu-miR-431-5p, mmu-miR-433-3p, mmu-miR-434-3p, mmu-miR-448-3p, mmu-miR-449a-5p, mmu-miR-449b, mmu-miR-449c-5p, mmu-miR-450b-3p, mmu-miR-450b-5p, mmu-miR-451a, mmu-miR-452-3p, mmu-miR-465a-3p, mmu-miR-465a-5p,
mmu-miR-465b-3p, mmu-miR-465b-5p, mmu-miR-465c-3p, mmu-miR-465c-5p, mmu-miR-466a-3p, mmu-miR-466a-5p, mmu-miR-466b-3p, mmu-miR-466b-5p, mmu-miR-466c-3p, mmu-miR-466c-5p, mmu-miR-466d-3p, mmu-miR-466d-5p, mmu-miR-466e-3p, mmu-miR-466e-5p, mmu-miR-466f, mmu-miR-466f-3p, mmu-miR-466h-3p, mmu-miR-466h-5p, mmu-miR-466i-3p, mmu-miR-466i-5p, mmu-miR-466j, mmu-miR-466k, mmu-miR-466l-3p, mmu-miR-466l-5p, mmu-miR-466m-3p,
mmu-miR-466m-5p, mmu-miR-466n-3p, mmu-miR-466n-5p, mmu-miR-466o-3p, mmu-miR-466o-5p, mmu-miR-466p-3p, mmu-miR-466p-5p, mmu-miR-466q, mmu-miR-467b-3p, mmu-miR-467c-3p, mmu-miR-467d-3p, mmu-miR-467e-3p, mmu-miR-467f, mmu-miR-467g, mmu-miR-471-3p, mmu-miR-484, mmu-miR-488-3p, mmu-miR-489-3p, mmu-miR-490-5p, mmu-miR-491-5p, mmu-miR-493-3p, mmu-miR-494-3p, mmu-miR-495-3p, mmu-miR-499-5p, mmu-miR-500-3p,
mmu-miR-501-3p, mmu-miR-503-5p, mmu-miR-504-5p, mmu-miR-505-5p, mmu-miR-509-5p, mmu-miR-5101, mmu-miR-5104, mmu-miR-5106, mmu-miR-5108, mmu-miR-511-3p, mmu-miR-511-5p, mmu-miR-5110, mmu-miR-5112, mmu-miR-5113, mmu-miR-5114, mmu-miR-5119, mmu-miR-5120, mmu-miR-5123, mmu-miR-5124a, mmu-miR-5125, mmu-miR-5127, mmu-miR-5128, mmu-miR-5133, mmu-miR-5135, mmu-miR-532-3p,
mmu-miR-539-3p, mmu-miR-539-5p, mmu-miR-541-5p, mmu-miR-542-3p, mmu-miR-543-3p, mmu-miR-544-5p, mmu-miR-546, mmu-miR-547-3p, mmu-miR-568, mmu-miR-582-5p, mmu-miR-590-3p, mmu-miR-590-5p, mmu-miR-6365, mmu-miR-654-3p, mmu-miR-664-3p, mmu-miR-665-3p, mmu-miR-667-3p, mmu-miR-669a-5p, mmu-miR-669b-5p, mmu-miR-669c-3p, mmu-miR-669e-5p, mmu-miR-669f-3p, mmu-miR-669f-5p, mmu-miR-669h-3p, mmu-miR-669h-5p,
mmu-miR-669i, mmu-miR-669j, mmu-miR-669k-3p, mmu-miR-669l-5p, mmu-miR-669m-3p, mmu-miR-669m-5p, mmu-miR-669p-5p, mmu-miR-672-3p, mmu-miR-673-5p, mmu-miR-674-5p, mmu-miR-677-5p, mmu-miR-679-3p, mmu-miR-680, mmu-miR-684, mmu-miR-686, mmu-miR-690, mmu-miR-692, mmu-miR-693-3p, mmu-miR-694, mmu-miR-696, mmu-miR-7013-3p, mmu-miR-703, mmu-miR-706, mmu-miR-7073-3p, mmu-miR-709,
mmu-miR-710, mmu-miR-712-5p, mmu-miR-7217-5p, mmu-miR-741-3p, mmu-miR-742-3p, mmu-miR-743a-3p, mmu-miR-743b-3p, mmu-miR-758-3p, mmu-miR-759, mmu-miR-760-5p, mmu-miR-761, mmu-miR-764-5p, mmu-miR-770-3p, mmu-miR-7a-1-3p, mmu-miR-7a-2-3p, mmu-miR-7a-5p, mmu-miR-7b-5p, mmu-miR-802-5p, mmu-miR-804, mmu-miR-8103, mmu-miR-876-3p, mmu-miR-876-5p, mmu-miR-878-3p, mmu-miR-878-5p, mmu-miR-881-3p,
mmu-miR-882, mmu-miR-883a-3p, mmu-miR-883a-5p, mmu-miR-883b-3p, mmu-miR-883b-5p, mmu-miR-9-5p, mmu-miR-92a-2-5p, mmu-miR-92a-3p, mmu-miR-92b-3p, mmu-miR-96-3p, mmu-miR-96-5p, mmu-miR-98-5p
